# combined oxidative phosphorylation deficiency 40

Organism: Caenorhabditis elegans
Source: Alliance of Genome Resources disease annotations
Evidence codes: IEA electronic annotation

A combined oxidative phosphorylation deficiency that has material basis in homozygous or compound heterozygous mutation in the QRSL1 gene on chromosome 6q21.

Associated genes (1):
- Y41D4A.6 (Amidase domain-containing protein;Glutamyl-tRNA(Gln) amidotransferase subunit A, mitochondrial): implicated via orthology, IEA based on QRSL1 (Hsa)

Identifier: DOID:0112117
Synonyms: COXPD40; QRSL1-related COXPD; QRSL1-RELATED DISORDER
Parent terms: is a autosomal recessive disease; is a combined oxidative phosphorylation deficiency
